MED19 (Homo sapiens): relations recorded in curated interaction databases

MED19 interacts with ACAD11 (BioGRID) [PMID 24981860]; ACIN1 (IntAct) [PMID 15175163]; AFF4 (IntAct/BioGRID) [PMID 15175163, 21729782]; AHCTF1 (IntAct) [PMID 15175163]; ANAPC1 (IntAct) [PMID 15175163]; ANAPC2 (IntAct) [PMID 15175163]; ANAPC5 (IntAct) [PMID 15175163]; ANLN (BioGRID) [PMID 31586073]; APOA2 (BioGRID) [PMID 24981860]; APP (BioGRID) [PMID 21832049]; ATP5PO (BIND) [PMID 15989967]; BAG2 (IntAct) [PMID 15175163]; BAGE3 (BIND) [PMID 15989967]; BRD2 (BioGRID) [PMID 30554943]; BRD3 (BioGRID) [PMID 30554943]; BRD4 (BioGRID) [PMID 30554943, 32416067]; BRDT (BioGRID) [PMID 30554943]; BRWD1 (BIND) [PMID 15989967]; CCNC (IntAct/DIP/BioGRID/HPRD) [PMID 15175163, 17132730, 21729782, 23563140, 24981860, 26186194 and 3 more]; CCNH (IntAct) [PMID 33707221]; CDC23 (IntAct) [PMID 15175163]; CDK11B (HPRD) [PMID 15175163]; CDK19 (IntAct/BioGRID) [PMID 15175163, 21729782, 23563140, 24981860, 26186194, 28514442 and 3 more]; CDK7 (IntAct) [PMID 33707221]; CDK8 (IntAct/BioGRID/HPRD) [PMID 15175163, 21729782, 23563140, 24981860, 26186194, 28514442 and 4 more].
MED19 interacts with CFAP298 (BIND) [PMID 15989967]; CHD9 (IntAct) [PMID 15175163]; CHMP4B (BioGRID) [PMID 31586073]; CLIC1 (BioGRID) [PMID 35271311]; CMSS1 (IntAct) [PMID 15175163]; CRYZL1 (BIND) [PMID 15989967]; CTDP1 (BioGRID) [PMID 35271311]; DCK (IntAct/BioGRID/HPRD) [PMID 16169070]; DDB1 (IntAct) [PMID 15175163]; DDX20 (IntAct) [PMID 15175163]; DDX21 (IntAct) [PMID 15175163]; DDX31 (IntAct) [PMID 15175163]; DDX39B (IntAct) [PMID 15175163]; DDX3X (IntAct) [PMID 15175163]; DDX50 (IntAct) [PMID 15175163]; DDX52 (IntAct) [PMID 15175163]; DHRS7B (IntAct/HPRD) [PMID 16169070]; DNAJA1 (IntAct) [PMID 15175163]; DNAJC28 (BIND) [PMID 15989967]; DNALI1 (IntAct) [PMID 15175163]; DNM2 (IntAct) [PMID 15175163]; DSCAM (BIND) [PMID 15989967]; DTX2 (IntAct/BioGRID) [PMID 32296183]; ECT2 (BioGRID) [PMID 31586073]; EEF1A1 (IntAct) [PMID 15175163].
MED19 interacts with EIF4A1 (IntAct) [PMID 15175163]; ELL2 (IntAct/BioGRID) [PMID 15175163, 21729782]; ERCC2 (IntAct) [PMID 33707221]; ERCC3 (IntAct) [PMID 33707221]; ESR1 (IntAct/BioGRID) [PMID 31527615]; EVA1C (BIND) [PMID 15989967]; FBL (IntAct) [PMID 15175163]; FBXL19 (BioGRID) [PMID 33961781, 35271311]; FBXW7 (BioGRID) [PMID 23322298]; FHIP1B (IntAct) [PMID 34882091]; FHIP2A (IntAct) [PMID 34882091]; GART (BIND) [PMID 15989967]; GATA1 (IntAct/DIP) [PMID 17132730]; GCN1 (IntAct) [PMID 15175163]; GET1 (BIND) [PMID 15989967]; GPN3 (BioGRID) [PMID 35271311]; GRB2 (IntAct/BioGRID) [PMID 32296183]; GTF2A1 (IntAct) [PMID 33707221]; GTF2A2 (IntAct) [PMID 33707221]; GTF2B (IntAct/BioGRID) [PMID 33707221, 35271311]; GTF2E1 (IntAct) [PMID 33707221]; GTF2E2 (IntAct) [PMID 33707221]; GTF2F1 (IntAct) [PMID 33707221]; GTF2F2 (IntAct) [PMID 33707221]; GTF2H1 (IntAct) [PMID 33707221].
MED19 interacts with GTF2H2 (IntAct) [PMID 33707221]; GTF2H3 (IntAct) [PMID 33707221]; GTF2H4 (IntAct) [PMID 33707221]; GTF2H5 (IntAct) [PMID 33707221]; HCFC1 (IntAct) [PMID 15175163]; HDAC6 (IntAct) [PMID 15175163]; HECTD1 (BioGRID) [PMID 29511261]; HERC2 (BioGRID) [PMID 29511261]; HLCS (IntAct/BioGRID) [PMID 32296183]; HMGN1 (BIND) [PMID 15989967]; HNRNPM (IntAct) [PMID 15175163]; HSPA1L (IntAct) [PMID 15175163]; HSPA9 (IntAct) [PMID 15175163]; HSPD1 (IntAct) [PMID 15175163]; IFNAR1 (BIND) [PMID 15989967]; IFNGR2 (BIND) [PMID 15989967]; IL10RB (BIND) [PMID 15989967]; IPO4 (IntAct) [PMID 15175163]; ITSN1 (BIND) [PMID 15989967]; JMJD6 (BioGRID) [PMID 35271311]; KANK2 (IntAct/BioGRID) [PMID 32296183]; KAT5 (IntAct) [PMID 32814053]; KCNJ15 (BIND) [PMID 15989967]; KMT2A (IntAct) [PMID 21729782]; KPNA2 (IntAct) [PMID 15175163].
MED19 interacts with KRTAP6-3 (BIND) [PMID 15989967]; LCA5L (BIND) [PMID 15989967]; LINC00479 (BIND) [PMID 15989967]; LMNA (IntAct) [PMID 15175163]; LMO3 (IntAct) [PMID 32814053]; LUC7L3 (IntAct) [PMID 15175163]; MAD2L1 (BioGRID) [PMID 33961781]; MAGEA9 (BioGRID) [PMID 33961781]; MAGEA9B (BioGRID) [PMID 33961781]; MAPK14 (BioGRID) [PMID 33961781]; MED1 (IntAct/DIP/BioGRID/HPRD) [PMID 14576168, 14638676, 15175163, 15989967, 17132730, 20133760 and 8 more]; MED10 (IntAct/BioGRID) [PMID 12584197, 14576168, 14638676, 15175163, 15989967, 21729782 and 7 more]; MED11 (IntAct/BioGRID/HPRD) [PMID 14576168, 14638676, 15175163, 21729782, 24882805, 24981860 and 5 more]; MED12 (IntAct/BioGRID/HPRD) [PMID 14576168, 15175163, 21729782, 23563140, 24981860, 26186194 and 4 more]; MED12L (IntAct/BioGRID) [PMID 24981860, 26186194, 28514442, 33961781, 35271311]; MED13 (IntAct/BioGRID/HPRD) [PMID 14576168, 15175163, 21729782, 23563140, 24981860, 26186194 and 5 more]; MED13L (IntAct/BioGRID) [PMID 15175163, 21729782, 24981860, 26186194, 28514442, 33961781 and 1 more]; MED14 (IntAct/BioGRID/HPRD) [PMID 14576168, 15175163, 21729782, 24882805, 24981860, 26186194 and 5 more]; MED15 (IntAct/BioGRID/HPRD) [PMID 15175163, 21729782, 24882805, 24981860, 26186194, 28514442 and 3 more]; MED16 (IntAct/DIP/BioGRID/HPRD) [PMID 14576168, 15175163, 17132730, 21729782, 24882805, 24981860 and 6 more]; MED17 (BIND/IntAct/DIP/BioGRID/HPRD) [PMID 12584197, 14576168, 14638676, 15175163, 17132730, 21729782 and 8 more]; MED18 (IntAct/BioGRID/HPRD) [PMID 14576168, 14638676, 15175163, 21729782, 24882805, 24981860 and 6 more]; MED20 (IntAct/DIP/BioGRID/HPRD) [PMID 14576168, 15175163, 17132730, 21729782, 24882805, 24981860 and 7 more]; MED21 (IntAct/DIP/BioGRID/HPRD) [PMID 14576168, 15175163, 17132730, 21729782, 24882805, 24981860 and 5 more]; MED22 (IntAct/BioGRID/HPRD) [PMID 14576168, 14638676, 15175163, 24882805, 24981860, 26186194 and 4 more].
MED19 interacts with MED23 (IntAct/BioGRID/HPRD) [PMID 14576168, 15175163, 21729782, 24882805, 25281560, 26186194 and 4 more]; MED24 (IntAct/BioGRID/HPRD) [PMID 14576168, 15175163, 24882805, 24981860, 26186194, 26344197 and 4 more]; MED25 (IntAct/BioGRID/HPRD) [PMID 14576168, 15175163, 21729782, 23563140, 24882805, 26186194 and 4 more]; MED26 (IntAct/BioGRID/HPRD) [PMID 14576168, 15175163, 21729782, 23563140, 24882805, 24981860 and 4 more]; MED27 (BIND/IntAct/BioGRID/HPRD) [PMID 12584197, 14576168, 15175163, 21729782, 24882805, 24981860 and 6 more]; MED28 (IntAct/BioGRID/HPRD) [PMID 15175163, 20133760, 21729782, 24882805, 24981860, 26186194 and 4 more]; MED29 (IntAct/BioGRID/HPRD) [PMID 14576168, 14638676, 15175163, 21729782, 24882805, 24981860 and 6 more]; MED30 (IntAct/BioGRID/HPRD) [PMID 14576168, 15175163, 21729782, 24882805, 24981860, 26186194 and 4 more]; MED31 (IntAct/BioGRID/HPRD) [PMID 12584197, 14576168, 15175163, 21729782, 24882805, 24981860 and 5 more]; MED4 (IntAct/BioGRID/HPRD) [PMID 14576168, 14638676, 15175163, 21729782, 24882805, 24981860 and 7 more]; MED6 (IntAct/BioGRID/HPRD) [PMID 14576168, 15175163, 21729782, 23563140, 24882805, 24981860 and 6 more]; MED7 (IntAct/BioGRID/HPRD) [PMID 14576168, 15175163, 21729782, 24882805, 24981860, 26186194 and 4 more]; MED8 (IntAct/BioGRID/HPRD) [PMID 12584197, 14576168, 14638676, 15175163, 21729782, 24882805 and 7 more]; MED9 (IntAct/BioGRID/HPRD) [PMID 14638676, 15175163, 21729782, 24882805, 24981860, 26186194 and 4 more]; MIS18A (BIND) [PMID 15989967]; MNAT1 (IntAct) [PMID 33707221]; MSX1 (IntAct/BioGRID) [PMID 21988832]; MYBBP1A (IntAct) [PMID 15175163]; MYZAP (BioGRID) [PMID 24981860]; NCAM2 (BIND) [PMID 15989967]; NEDD9 (IntAct/BioGRID) [PMID 32296183]; NFKBIA (IntAct/BioGRID/HPRD) [PMID 16169070]; NOC4L (IntAct) [PMID 15175163]; NOL8 (IntAct) [PMID 15175163]; NOLC1 (IntAct) [PMID 15175163].
MED19 interacts with NONO (IntAct) [PMID 15175163]; NOP56 (IntAct) [PMID 15175163]; NOP58 (IntAct) [PMID 15175163]; NPM1 (IntAct) [PMID 15175163]; NR2C2 (BioGRID) [PMID 30463901]; NRIP1 (BIND) [PMID 15989967]; NUMA1 (IntAct) [PMID 15175163]; OSTF1 (BioGRID) [PMID 32296183]; PARP1 (BioGRID) [PMID 35013556]; PAXBP1 (BIND) [PMID 15989967]; PNN (IntAct) [PMID 15175163]; POLR2A (IntAct/BioGRID) [PMID 15175163, 21729782, 24981860, 26186194, 28514442, 33707221 and 2 more]; POLR2B (IntAct/BioGRID) [PMID 15175163, 21729782, 24981860, 33707221, 35271311]; POLR2C (IntAct/BioGRID) [PMID 15175163, 21729782, 24981860, 33707221, 35271311]; POLR2D (IntAct/BioGRID) [PMID 15175163, 21729782, 24981860, 33707221, 35271311]; POLR2E (IntAct/BioGRID) [PMID 15175163, 21729782, 24981860, 33707221, 35271311]; POLR2F (IntAct/BioGRID) [PMID 15175163, 21729782, 24981860, 33707221]; POLR2G (IntAct/BioGRID) [PMID 15175163, 21729782, 24981860, 33707221]; POLR2H (IntAct/BioGRID) [PMID 15175163, 21729782, 24981860, 33707221]; POLR2I (IntAct/BioGRID) [PMID 15175163, 21729782, 24981860, 33707221]; POLR2J (IntAct/BioGRID) [PMID 15175163, 21729782, 24981860, 33707221]; POLR2K (IntAct/BioGRID) [PMID 21729782, 24981860, 33707221, 35271311]; POLR2L (IntAct/BioGRID) [PMID 15175163, 21729782, 24981860, 33707221]; POLR2M (IntAct/BioGRID) [PMID 24981860]; PPIG (IntAct) [PMID 15175163].
MED19 interacts with PRDX1 (BioGRID) [PMID 35271311]; PRKCA (IntAct) [PMID 32814053]; PRP4K (IntAct) [PMID 15175163]; PSMG1 (BIND) [PMID 15989967]; PTBP1 (IntAct) [PMID 15175163]; RADIL (BioGRID/HPRD) [PMID 16169070]; RAF1 (BioGRID) [PMID 36244648]; RANGAP1 (IntAct) [PMID 15175163]; RBM39 (IntAct) [PMID 15175163]; REPS1 (BioGRID) [PMID 35271311]; RIPPLY1 (IntAct/BioGRID) [PMID 32296183]; RNPS1 (IntAct) [PMID 15175163]; RPAP2 (IntAct/BioGRID) [PMID 15175163, 24981860, 26186194]; RPRD2 (BioGRID) [PMID 24981860]; RSL1D1 (IntAct) [PMID 15175163]; RUVBL1 (IntAct) [PMID 15175163]; SCAF4 (BioGRID) [PMID 24981860]; SETDB1 (IntAct) [PMID 32814053]; SLC37A1 (BIND) [PMID 15989967]; SMAD1 (BioGRID) [PMID 27703004]; SMAD2 (BioGRID) [PMID 27703004]; SMC4 (IntAct) [PMID 15175163]; SMN1 (IntAct) [PMID 15175163]; SMN2 (IntAct) [PMID 15175163]; SNRPD1 (IntAct) [PMID 15175163].
MED19 interacts with SOD1 (BIND) [PMID 15989967]; SRSF3 (IntAct) [PMID 15175163]; SYNJ1 (BIND) [PMID 15989967]; TACC2 (HPRD) [PMID 15175163]; TADA1 (BioGRID) [PMID 35271311]; TADA2B (BioGRID) [PMID 35271311]; TAF9B (BioGRID) [PMID 35271311]; TARDBP (IntAct) [PMID 15175163, 32814053]; TBP (IntAct) [PMID 33707221]; TCOF1 (IntAct) [PMID 15175163]; TFF1 (BIND) [PMID 15989967]; TMEM50B (BIND) [PMID 15989967]; TMPO (IntAct) [PMID 15175163]; TRIP6 (BioGRID) [PMID 33961781]; TTN (IntAct) [PMID 15175163]; U2SURP (IntAct) [PMID 15175163]; UBR5 (IntAct/BioGRID) [PMID 15175163, 31365120]; UBTF (IntAct) [PMID 15175163]; URB1 (BIND) [PMID 15989967]; URB1-AS1 (BIND) [PMID 15989967]; YWHAG (IntAct) [PMID 32814053]; ZBTB9 (IntAct) [PMID 15175163]; ZC3H13 (BioGRID) [PMID 20133760]; ZCCHC10 (IntAct) [PMID 15175163]; ZNF281 (IntAct) [PMID 15175163].
MED19 interacts with ZNF76 (IntAct/BioGRID) [PMID 32296183]; ZRANB1 (BioGRID) [PMID 35944360].
MED19 is in a complex with CCNC (CORUM) [PMID 15175163]; CDK19 (CORUM) [PMID 15175163]; CDK8 (CORUM) [PMID 15175163]; MED1 (IntAct/CORUM) [PMID 14576168, 14638676, 14681455, 15175163, 35725906]; MED10 (IntAct/CORUM) [PMID 14576168, 14681455, 15175163, 35725906]; MED11 (IntAct/CORUM) [PMID 14576168, 14638676, 14681455, 15175163, 35725906]; MED12 (CORUM) [PMID 15175163]; MED13 (CORUM) [PMID 14576168, 15175163]; MED13L (CORUM) [PMID 14576168, 15175163]; MED14 (IntAct/CORUM) [PMID 14576168, 14681455, 15175163, 35725906]; MED15 (IntAct/CORUM) [PMID 14576168, 14681455, 15175163, 35725906]; MED16 (IntAct/CORUM) [PMID 14576168, 14681455, 15175163, 35725906]; MED17 (IntAct/CORUM) [PMID 14576168, 14638676, 14681455, 15175163, 35725906]; MED18 (IntAct/CORUM) [PMID 14576168, 14638676, 14681455, 15175163, 35725906]; MED20 (IntAct/CORUM) [PMID 14576168, 14681455, 15175163, 35725906]; MED21 (IntAct/CORUM) [PMID 14576168, 14681455, 15175163, 35725906]; MED22 (IntAct/CORUM) [PMID 14576168, 14638676, 14681455, 15175163, 35725906]; MED23 (IntAct/CORUM) [PMID 14576168, 14681455, 15175163, 35725906]; MED24 (IntAct/CORUM) [PMID 14576168, 14681455, 15175163, 35725906]; MED25 (IntAct/CORUM) [PMID 14576168, 14638676, 14681455, 15175163, 35725906]; MED26 (IntAct/CORUM) [PMID 14576168, 14681455, 15175163, 35725906]; MED27 (IntAct/CORUM) [PMID 14576168, 14681455, 15175163, 35725906]; MED28 (IntAct/CORUM) [PMID 14681455, 15175163, 35725906]; MED29 (IntAct/CORUM) [PMID 14576168, 14638676, 14681455, 15175163, 35725906]; MED30 (IntAct/CORUM) [PMID 14576168, 14681455, 15175163, 35725906].
MED19 is in a complex with MED31 (IntAct/CORUM) [PMID 14576168, 14681455, 15175163, 35725906]; MED4 (IntAct/CORUM) [PMID 14576168, 14638676, 14681455, 15175163, 35725906]; MED6 (IntAct/CORUM) [PMID 14576168, 14681455, 15175163, 35725906]; MED7 (IntAct/CORUM) [PMID 14576168, 14681455, 15175163, 35725906]; MED8 (IntAct/CORUM) [PMID 14576168, 14638676, 14681455, 15175163, 35725906]; MED9 (IntAct/CORUM) [PMID 14681455, 15175163, 35725906]; OPA1 (CORUM) [PMID 14576168].